Set: 17823238-TableS4b
Species: Homo sapiens
Database: Harmonizome dataset GeneSigDB Published Gene Signatures
Study: PMID:17823238
Link: http://genesigdb.org/genesigdb/signaturedetail.jsp?signatureId=17823238-TableS4b
Set type: PubMedID
Association: gene-PubMedID associations by PubMedID of publication reporting gene signature
Measurement: association by data aggregation

Genes (222):
ACKR2, AGGF1, AMH, ANGPT1, ANGPT2, ANGPT4, ANGPTL1, ANGPTL2, ANGPTL4, ANGPTL6, APOE, ARTN, ATRN, BDNF, BMP1, BMP10, BMP2, BMP3, BMP4, BMP7, BTC, CCL11, CCL13, CCL17, CCL19,
CCL22, CCL25, CCL27, CCL28, CCL4, CCL5, CCL7, CCN2, CD70, CEACAM21, CKLF, CLEC11A, CMTM2, CMTM3, CMTM4, CMTM6, CMTM7, CMTM8, CNMD, CNTF, CSF1, CSF2, CTF1, CX3CL1, CXCL11,
CXCL12, CXCL13, CXCL14, CXCL16, CXCL5, CXCL6, CXCL9, DLK1, DLL1, DLL3, DNER, EDF1, EDN1, EDN2, EFEMP1, EFEMP2, EFNB1, EGF, EMP1, EREG, ESM1, FASLG, FBRS, FGF10, FGF13,
FGF16, FGF18, FGF19, FGF2, FGF22, FGF23, FGF3, FGF5, FGF9, FLT3LG, FSHB, FST, FSTL1, FSTL3, GAS6, GAS7, GDF10, GDF15, GDF3, GDF5, GDF6, GDF7, GDF9, GDNF, GFER,
GFI1, GHITM, GIP, GREM1, GREM2, GRN, HBEGF, HDGF, HGF, IFI35, IFNK, IGF1, IGF2BP1, IGF2BP2, IGF2BP3, IGFBP2, IGFBP3, IGFBP4, IGFBP5, IGFBP6, IGFBP7, IL11, IL12A, IL12B, IL13,
IL15, IL17A, IL17D, IL18, IL1B, IL24, IL36B, IL36G, IL4, IL5, IL6, IL7, INHBA, INS, INSL5, INSL6, ITGA10, ITGA11, ITGAE, ITGAL, ITGB1, JAG1, JAG2, KITLG, LAMA2,
LAMA3, LAMA4, LAMA5, LAMB1, LAMB2, LAMC3, LECT2, LEFTY1, LEFTY2, LIF, MDK, MFGE8, NDP, NELL2, NENF, NEO1, NGF, NMB, NPPC, NRG1, NRG3, NRTN, NTN3, NTNG1, NTS,
NUDT6, OGN, PDGFA, PDGFC, PDGFD, PLAT, POMC, PPBP, PTH, PTN, PXN, RHBDF1, SDF2, SPP1, SPRY2, SST, TAC3, TFF1, TGFA, TGFB1, TGFB2, TGFB3, TGFBI, THBS1, THBS2,
TMEFF1, TNC, TNFSF11, TNFSF13B, TNFSF18, TNFSF4, TRH, TYMP, VEGFA, VEGFB, VEGFC, VEGFD, VIP, WNT10B, WNT2, WNT2B, WNT3, WNT5A, WNT5B, WNT8B, WNT9A, XCL1
